Chromosome 12p deletion
Homo sapiens, Enrichr library Rare Diseases AutoRIF ARCHS4 Predictions

Set type: genes associated with a disease
Resource: https://amp.pharm.mssm.edu/geneshot/

Genes (200):
ABCA7, ABTB1, ACAP1, ADAM8, ADCY7, ADGRE2, ADGRE5, AIF1, AKNA, ANKRD13D, AOAH, AP5B1, APBB1IP, APOBR, ARAP1, ARHGAP25, ARHGAP27, ARHGAP30, ARHGAP4, ARHGAP45, ARHGAP9, ARHGDIB, ARHGEF1, ARHGEF6, ARRB2,
ATG16L2, ATP2A3, C11orf21, C19orf38, CBFA2T3, CCDC88B, CD37, CD53, CDC42SE1, CELF2, CFP, CHST11, CIITA, CORO1A, CORO7, CSF2RB, CSK, CYTH1, CYTH4, DEF6, DENND1C, DENND3, DGKZ, DOCK2, DOCK8,
DOK3, DPEP2, EFHD2, ELF4, EVI2B, FERMT3, FES, FGD3, FGR, FLI1, FMNL1, FPR1, FRAT1, GIT2, GMFG, GMIP, GNA15, GNAI2, GOLGA8N, GPSM3, GRK2, HCK, HCLS1, HLA-A, HLA-B,
HLA-E, HRH2, HSH2D, ICAM3, IKZF1, IL16, IL17RA, INPP5D, IRAK3, IRF1, ITGAL, ITGAX, JAK3, KCNAB2, KLF13, KLF2, LAIR1, LAPTM5, LAT2, LCP1, LCP2, LGALS9, LILRA2, LILRA6, LILRB3,
LIMD2, LRCH4, LRRC25, LSP1, LYN, MACROH2A1, MARF1, MLLT6, MOB3A, MX2, MYB, MYD88, MYO1F, MYO1G, MYO9B, NBEAL2, NCF1, NCF1B, NCF4, NCKAP1L, NFAM1, NLRC5, NLRP1, NOD2, NRROS,
P2RX1, P2RY8, PACS1, PARVG, PIK3CD, PIK3R5, PLCB2, PPM1F, PPP1R18, PRAM1, PRKCH, PRMT2IP, PSD4, PSTPIP1, PTK2B, PTPN6, RAC2, RASAL3, RASGRP2, RASGRP4, RASSF2, RASSF5, RCSD1, RELT, RGS14,
RHOG, RILPL2, RIN3, RNF166, RPS6KA1, S1PR4, SAP25, SASH3, SCARF1, SELL, SELPLG, SEPTIN6, SH2D3C, SHKBP1, SIPA1, SIRPB1, SIRPB2, SLC12A6, SLC12A9, SMAP2, SPI1, SPN, STAT5B, STAT6, STING1,
STXBP2, SUN2, SYK, SYNE3, TAGAP, TBC1D10C, TBXAS1, TCIRG1, TGFB1, THEMIS2, TMC6, TMC8, TMEM71, TNFRSF1B, TREML2, TRIM22, TSPAN32, TYK2, UBA7, UNC13D, VAV1, VSIR, WAS, WIPF1, YPEL3
